taste receptor activity
Homo sapiens, Gene Ontology annotations

Combining with soluble compounds to initiate a change in cell activity. These receptors are responsible for the sense of taste.

Identifier: GO:0008527
Synonyms: gustatory receptor
Parent terms: is a transmembrane signaling receptor activity
Child terms with annotated genes: bitter taste receptor activity (23); sour taste receptor activity (2); sweet taste receptor activity (2)
Aspect: molecular function
Evidence codes: IBA biological aspect of ancestor; IDA direct assay; IEA electronic annotation; IPI physical interaction; TAS traceable author statement

Genes annotated directly (15):
- FFAR4 (free fatty acid receptor 4): enables, IBA; IEA
- TAS1R1 (taste 1 receptor member 1): enables, IPI with TAS1R3 PMID:11917125; IEA
- TAS1R2 (taste 1 receptor member 2): contributes to, IDA PMID:16720576 | enables, IPI with TAS1R3 PMID:11917125; IEA
- TAS1R3 (taste 1 receptor member 3): contributes to, IDA PMID:16720576 | enables, IPI with TAS1R1, TAS1R2 PMID:11917125; IEA
- TAS2R1 (taste 2 receptor member 1): enables, TAS PMID:10761934
- TAS2R10 (taste 2 receptor member 10): enables, TAS PMID:10761934
- TAS2R13 (taste 2 receptor member 13): enables, TAS PMID:10761934
- TAS2R14 (taste 2 receptor member 14): enables, TAS PMID:10761934; IDA PMID:16720576
- TAS2R3 (taste 2 receptor member 3): enables, TAS PMID:10761934
- TAS2R4 (taste 2 receptor member 4): enables, TAS PMID:10761934
- TAS2R43 (taste 2 receptor member 43): enables, IDA PMID:16720576
- TAS2R5 (taste 2 receptor member 5): enables, TAS PMID:10761934
- TAS2R7 (taste 2 receptor member 7): enables, TAS PMID:10761934
- TAS2R8 (taste 2 receptor member 8): enables, TAS PMID:10761934
- TAS2R9 (taste 2 receptor member 9): enables, TAS PMID:10761934

Further genes annotated to more specific terms (14):
- PKD1L3 (polycystin 1 like 3, transient receptor potential channel interacting)
- PKD2L1 (polycystin 2 like 1, transient receptor potential cation channel)
- TAS2R16 (taste 2 receptor member 16)
- TAS2R2 (taste 2 receptor member 2 (gene/pseudogene))
- TAS2R20 (taste 2 receptor member 20)
- TAS2R30 (taste 2 receptor member 30)
- TAS2R31 (taste 2 receptor member 31)
- TAS2R33 (taste 2 receptor member 33)
- TAS2R36 (taste 2 receptor member 36)
- TAS2R38 (taste 2 receptor member 38)
- TAS2R39 (taste 2 receptor member 39)
- TAS2R40 (taste 2 receptor member 40)
- TAS2R46 (taste 2 receptor member 46)
- TAS2R50 (taste 2 receptor member 50)
